Organism: Homo sapiens
Source: Harmonizome dataset DisGeNET Gene-Disease Associations
Set type: disease
Association: gene-disease associations curated from genetic association studies
Measurement: genetic association by data aggregation from genome-wide association and other genetic association studies

Genes (35):
DIAPH2 IDH2 NTRK2 ALK PDIK1L GLI2 GLS2 CDKN2D NBN TSC1 F9 CDKN2A PAX3 CD34 TSC2 QKI PINK1 MYBL1 REG1A EHMT1 EPHB2 MAPK1 AFP BRAF KIAA1549
IL23A SGSM3 DCX NSD1 TLE4 MGMT TP53 LIF IDH1 AR

Gene set: Childhood Ganglioglioma
Link: https://www.disgenet.org/browser/0/1/0/C1332969
